GO term: 2-hydroxyphytanoyl-CoA lyase activity
Species: Mus musculus
Database: Gene Ontology annotations
Description: Catalysis of the reaction: 2-hydroxyphytanoyl-CoA = 2,6,10,14-tetramethylpentadecanal + formyl-CoA.
Identifier: GO:0106376
Parent terms: is a 2-hydroxyacyl-CoA lyase activity
Aspect: molecular function
Evidence codes: IEA electronic annotation; ISO sequence orthology; ISS sequence or structural similarity

Genes annotated directly (1):
- Hacl1 (2-hydroxyacyl-CoA lyase 1): enables, ISS; IEA; ISO
